# overactive bladder syndrome

Organism: Danio rerio
Source: Alliance of Genome Resources disease annotations
Evidence codes: IEA electronic annotation

A bladder disease characterized by urinary urgency without urinary tract infection or obvious pathology, usually accompanied by urinary frequency and nocturia.

Associated genes (17):
- trpa1b (transient receptor potential cation channel, subfamily A, member 1b): implicated via orthology, IEA based on Trpa1 (Rno)
- trpv1 (transient receptor potential cation channel, subfamily V, member 1): marker via orthology, IEA based on Trpv1 (Rno)
- crp3 (C-reactive protein 3): marker via orthology, IEA based on CRP (Hsa)
- cd40lg (CD40 ligand): marker via orthology, IEA based on CD40LG (Hsa)
- ngfa (nerve growth factor a (beta polypeptide)): implicated via orthology, IEA based on NGF (Hsa), Ngf (Rno) | marker via orthology, IEA based on NGF (Hsa)
- ngfb (nerve growth factor b (beta polypeptide)): marker via orthology, IEA based on NGF (Hsa) | implicated via orthology, IEA based on NGF (Hsa), Ngf (Rno)
- crp4 (C-reactive protein 4): marker via orthology, IEA based on CRP (Hsa)
- crp5 (c-reactive protein, pentraxin-related 5): marker via orthology, IEA based on CRP (Hsa)
- gja1b (gap junction protein alpha 1b): marker via orthology, IEA based on Gja1 (Rno)
- penkb (proenkephalin b): implicated via orthology, IEA based on PENK (Hsa)
- crp6 (C-reactive protein 6): marker via orthology, IEA based on CRP (Hsa)
- penka (proenkephalin a): implicated via orthology, IEA based on PENK (Hsa)
- apcs (amyloid P component, serum): marker via orthology, IEA based on CRP (Hsa)
- crp7 (C-reactive protein 7): marker via orthology, IEA based on CRP (Hsa)
- trpa1a (transient receptor potential cation channel, subfamily A, member 1a): implicated via orthology, IEA based on Trpa1 (Rno)
- gja5a (gap junction protein, alpha 5a): marker via orthology, IEA based on Gja5 (Rno)
- gja5b (gap junction protein, alpha 5b): marker via orthology, IEA based on Gja5 (Rno)

Identifier: DOID:0070355
Synonyms: OAB; overactive bladder; Overactive Detrusor; Overactive Detrusor Function; overactive urinary bladder; urgency-frequency syndrome
Parent terms: is a syndrome; is a bladder disease; is a Lower Urinary Tract Symptoms
